Organism: Mus musculus
Source: Gene Ontology annotations
Aspect: biological process
Evidence codes: IMP mutant phenotype; ISO sequence orthology

Genes annotated directly (2):
- Mogat2: acts upstream of or within, ISO PMID:12621063
- Fabp1 (fatty acid binding protein 1, liver): acts upstream of or within, IMP PMID:23990461

Further genes annotated to more specific terms (12):
- Abhd12 (abhydrolase domain containing 12)
- Abhd12b (abhydrolase domain containing 12B)
- Abhd16a (abhydrolase domain containing 16A)
- Abhd16b (abhydrolase domain containing 16B)
- Abhd6 (abhydrolase domain containing 6)
- Awat2 (acyl-CoA wax alcohol acyltransferase 2)
- Dgat1 (diacylglycerol O-acyltransferase 1)
- Dgat2 (diacylglycerol O-acyltransferase 2)
- Dgat2l6 (diacylglycerol O-acyltransferase 2-like 6)
- Faah (fatty acid amide hydrolase)
- Mgll (monoglyceride lipase)
- Pla2g4a (phospholipase A2, group IVA (cytosolic, calcium-dependent))

GO term: monoacylglycerol metabolic process
The chemical reactions and pathways involving monoacylglycerol, any ester of glycerol in which any one of its hydroxyl groups has been acylated with a fatty acid, the other being non-esterified.
Identifier: GO:0046462
Synonyms: monoacylglycerol metabolism; monoglyceride metabolic process; monoglyceride metabolism
Parent terms: is a acylglycerol metabolic process
Child terms with annotated genes: monoacylglycerol biosynthetic process (6); monoacylglycerol catabolic process (7)
